Organism: Candida albicans SC5314
Source: Gene Ontology annotations
Aspect: molecular function
Evidence codes: IBA biological aspect of ancestor; IEA electronic annotation

Genes annotated directly (5):
- DNF1: enables, IBA
- NEO1: enables, IEA; IBA
- DNF3: enables, IEA; IBA
- DNF2: enables, IBA
- DRS2: enables, IEA; IBA

Further genes annotated to more specific terms (5):
CDR2, CDR3, CDC50, CDR1, LEM3

GO term: ATPase-coupled intramembrane lipid carrier activity
Catalysis of the movement of lipids from one membrane leaflet to the other, driven by ATP hydrolysis. This includes flippases and floppases.
Identifier: GO:0140326
Parent terms: is a intramembrane lipid carrier activity; is a ATP-dependent activity
Child terms with annotated genes: flippase activity (6); floppase activity (3)
